hsa-miR-4521
Homo sapiens, DIANA-TarBase v9

Targets supported by HITS-CLIP (886):
SSU72 ZFYVE26 INCENP FLRT2 KIAA0513 NOAZFP HERPUD2 PSMB2 KCNQ5 RSF1 IGSF3 GBP2 CCNI LIN54 MTMR3 LMLN SLC7A2 FAM219A DEPDC1B NUFIP2 ZNF654 DUSP6 GGPS1 CALU BLTP2
AHCY GRAMD2B TC2N GABPB1 SEC23IP PRRC2B AKAP9 PAWR WNT10B MDC1 FASN ROCK2 TFG ESYT2 ZEB2 CTBP2 DOCK9 PTGR2 POMT2 ANXA3 FRY AQR NUP205 BLTP1 RNF144A
NCDN QKI RPS6KA3 SMU1 DEGS1 ENSG00000289694 DIAPH3 TAF4 PDIA6 ENSG00000258653 ABHD2 UCHL3 TULP4 TMED10 PSMA3 RNF220 SLC10A3 KYNU MYO5A LPCAT3 SMIM3 SUCO PEDS1-UBE2V1 MARVELD1 FYCO1
C6orf62 STAU1 CYB5D1 RBM25 PIGY ANK2 RBM12B PTGES3 RLF KDM3A MTHFD1 PRMT3 SERP1 DTL SMARCE1 ZNF830 ZFYVE16 PEX3 ABCF2 BCL2L2-PABPN1 MGAT2 ZFHX4 FANCD2 TRPC4AP GAPVD1
KCTD15 FNBP1L PSMB1 NXF1 SLC30A1 SRSF3 RPP40 RIOX1 SLC23A2 RMND5A SYS1-DBNDD2 PHLDA1 FBN2 CD164 TXNL1 GREB1 BNIP2 HELZ SRSF11 POU2F1 ZBTB33 TBCE LURAP1L ACVR2B GTF3C2
SMCHD1 MICAL2 SFMBT1 SUPV3L1 STAT3 SUCLA2 LTN1 SLC4A1AP FARP1 DOCK1 PSMD3 KANSL3 LCOR CACNA1H PPP5C YTHDF1 DPY19L4 LATS1 PPP1R18 AKAP10 HACE1 GTF2H1 GLCCI1 ANKRD13A AGPAT3
FBXO4 IGFBP3 ANKRD27 BORA ENSG00000285238 ELK3 ZDHHC8 ARHGEF26 PRRC2C SYNE2 AAMP GEMIN4 EFHD2 IPO9 SLC16A14 ENSG00000264058 PPP4R3B CEP55 B4GALT4 EML4 ENY2 HNRNPH2 UTRN BTBD10 FEM1C
MRPL35 SPRED2 PDS5B WDFY3 ZFC3H1 FZR1 SERINC3 PSMA5 FBXO38 TOB2 NOMO3 ZKSCAN5 PIP4K2A WHR1 UBR1 TXNIP HEATR5A PHF20 EAF1 SUN1 PAF1 EIF2S3 GFOD1 HNRNPUL2-BSCL2 DLD
DST STAT1 G3BP1 UBR2 STON2 RBM5 RTTN PHF12 CEBPG CAPN2 TMEM165 IPMK PI4KB CDKN2AIP JADE2 ASAP1 FAF2 DPH2 ING3 RB1CC1 USP42 TLR5 CRKL TM7SF3 PPP1CB
MTDH DCTN4 NR4A3 RBM15B RASGEF1C USO1 MATCAP1 REXO1 POLA1 ENSG00000285779 EXT1 DIRAS2 SYT7 CUL7 AHDC1 UPF2 CTDSPL NLK EPB41L1 ATG4A KMT2C GFPT1 ASNSD1 TGFA NFIA
CBX3 GLYR1 ABCC5 MAPK9 FAM110A MOB1A FAM216A CAPZB PGAP1 ANXA6 RIOX2 NFAT5 WNK1 MED12L PIGP PLS1 SFT2D2 UBA1 TSPAN9 NAV3 ZNF426 FN1 TMEM87A UBR7 ZDHHC17
PEG10 KDM6B SLC6A9 SLC1A5 CIB1 PACSIN3 ASCC3 CDYL2 MAPKBP1 MEIS1 SSR2 PACC1 PRDM10 DNAJC13 MET RCOR1 RRAGA CEP350 ADAM22 KAT6B ACTN4 LYRM4 KLF4 TIMM50 CPSF6
CEP192 HADHA APOOL TRAPPC12 WASL INTS7 MYH9 UBE2V1 XPC ITGAE ONECUT2 ZW10 APH1B SPTAN1 APBB2 SIRT1 MT-CYB DYNLL2 GATAD2B PGK1 EID3 FBXO42 PDE8A NCOA1 RBFOX2
FMN1 EEF1AKMT1 CKAP5 SH3GLB1 PSME4 IRF2BP1 ENSG00000285245 EIF3J PRTG BAP1 DBNDD2 ULK2 HDLBP AGTRAP EIF2A FMC1-LUC7L2 ARHGAP12 PRRC2A NIPBL TMEM168 SEPTIN7 COMMD8 LRATD2 PPT2 THSD4
PSMD1 CYP20A1 SLC38A2 GOLT1B SLC9A3 CREBBP RPL8 ENSG00000261832 ADAM10 ATG4C PTPN23 EMC6 SLC25A25 SETD3 ENO1 PTPRK DHX29 MYCBP2 RNFT1 NT5DC1 PLEKHG2 HNRNPUL2 YWHAH ACTR2 MME
LMBRD2 AMER1 RPS26 DCAF5 TUBD1 NRP1 UBE2N WDR17 BSDC1 TCTN3 B3GALT5 METTL1 NPC1 NEURL1B ABI2 CCDC47 VAPA TSKU GTF2IRD2 APMAP JARID2 RNF40 EZR WDR11 MACF1
VAPB FRYL OCRL ATP6V0A4 WDR3 TET2 ATP5MC3 CSNK1G1 NOP2 BRIP1 ENSG00000285708 CD47 CEMIP2 ENSG00000283761 MAST4 POLR1G PLRG1 NPAT PXN PIK3R3 DNAJC3 PHTF2 DLAT FOXP4 TBC1D2
SRSF1 RSRC2 SLC22A5 WIPI2 VPS41 AHCYL1 NFE2L1 FHIP2A UBR3 DCP1A PHF3 SLC17A5 TSC2 TARS1 DLG5 DGKD LCLAT1 DSP ATXN7 RMI1 MIEF1 SMARCC1 TOR1AIP1 ALG8 NOP56
FOXN3 GLI3 PRICKLE2 FGF7 LNPEP PTBP3 FAT4 MAN2B1 CALCOCO2 MBD6 TMED4 SPRY4 SEC31A YDJC PPT1 MSH6 NSFL1C GRPR RBL1 SAP130 FASTKD1 MTMR4 XPO5 CTNNA1 TFAP2C
HIPK1 GNPAT MACROH2A1 ZFAND3 DLST CAB39 KEAP1 SUN2 MED13L PREX2 RBM41 NAA16 MPHOSPH9 STOM SQLE CXCL16 POGLUT3 RO60 KIF18A ZBTB1 H2BC5 PER3 ELF2 RCC2 MED13
TARBP1 SLC35F6 GPI CUL4A EI24 PWP1 DICER1 SMARCD1 PPP1CC EDIL3 FGFRL1 USP7 SLC16A9 PLXNA1 ZSWIM6 NUP214 TMEM60 DAAM1 MRM3 AMD1 VMA21 RPL23 CNOT1 PHF2 IER2
RAB35 CCNA2 SACS CPOX USP8 NPEPPS KIF20B C1QBP RNF227 SLC4A11 ARFGEF3 KMT2D TMEM8B TMEM101 HSPA9 CCDC170 HK1 NUP155 LOX NRIP1 NDRG3 CHD6 NISCH RSPRY1 HERC1
BEND3 LRP5 TTI1 MBTD1 UBN1 LATS2 POGZ XPO7 ELAVL1 WAC HSPH1 LBR SMIM14 NGRN CD44 MTOR NFIC ZMYM2 ARHGAP11A ERCC4 SNX6 PHIP ENSG00000289346 NFYC CLTB
PPP2R5D NFRKB MLEC YIPF5 CUL3 TMTC3 APPBP2 PRPS1 FERMT2 MT-ND5 UBL3 RAC1 RPS6KA2 ADPGK ENSG00000266086 UGT8 KIF23 PHGDH MAF1 MED12 PDHA1 ITSN1 TEAD1 HIPK2 MKI67
EPC1 USP1 ENSG00000264324 INSR BEND7 RMC1 CEP72 RNF138 TK1 SLC25A46 ELAC2 TLE1 FLNB SEC62 FSTL1 PIK3R1 ERLIN1 GALNT1 ADGRG6 SLC71A1 STRN UBXN4 FBXW2 WDR6 RBM12
RAPH1 HECTD4 USP9X DENR WAPL WLS MTMR14 TBC1D15 CELSR2 PPP4R4 ANKIB1 SEPHS1 ZNF143 RPRD2 PIP4K2B GPHN SYNCRIP PRKAR1A NSF BRCA2 MTR IRF2BPL SEPTIN9 LUC7L2 OSBPL11
ZDHHC3 TPP1 VEZF1 PDGFC SLC6A6 BLTP3B ZKSCAN8 DDX17 H2BC4 UBA5 TJP1 ZNF592 FAR1 SLC4A7 SEMA3B E2F8 MEST NSD1 DCTN1 MORC3 RAI14 ABCA1 ADGRG1 MBNL3 PCDHGA9
TANC2 VHL BAZ1B NET1 USP34 SOX9 MBTPS2 CAD NOTCH2 CERS2 ZNF703 SLMAP IL13RA1 DSCAM EZH2 TCEAL4 MCMBP PEX13 EIF4G3 TPT1 DHX8 DYNC1H1 ATP11A TEX14 CBX5
ENAH RFFL MAP3K3 TNIP2 DNAAF9 DAB2 RAD9B FBXL13 ZNF410 SREBF2 PDCD4 POLQ SMURF2 METTL18 NCOA6 ATP6V1A CALM2 PYURF DENND6A RAB5B MTCH2 MARK2 RALGDS SMAP1 INPP4A
KCNC3 TAF10 ATL3 PLAA PIEZO1 SPINDOC DIP2C ECPAS LANCL1 IMMT FOSL1 PRP4K TMEM106C RHOBTB3 RUFY2 LRPPRC COBLL1 RBM33 SYT1 ALCAM LTV1 CHRNB1 GABARAPL2 ADIPOR2 SYNRG
R3HDM1 SLTM NCOR1 ILF2 GGNBP2 ALDH18A1 HMG20A TIMM9 NIBAN2 LSM14A MAN2A1 SCD STK38 SLC25A13 ITGB4 CLEC16A SGK1 TUBGCP4 CLN3 RBM47 POFUT1 SF3B2 EEF1AKMT4 PDCD5 MBNL1
MYO15B RAB10 ZNF148 PHC3 PDK1 GCN1 PWWP2A RAP1A PUM1 NT5DC2 TSR2 DHX15 MCUR1 LYRM1 HERC4 RUBCN SBNO1 TMEM245 SEC63 SEPTIN11 PABPN1 ZNF827 PSMB4 BACE1 PPP2R2A
AFG2B YWHAZ NAV2 ALMS1 NCKAP1 GAN PROSER1 PMPCB USP37 CENPN RAB22A CEP97 SNRNP48 DERL1 MAP9 MMS19 MTCL2 DIAPH2 EIF3B KDM7A GIGYF1 PIGK KIF2A BMP2K OSBPL8
TNRC6B LIPT2 ACLY SRRT PNN MAPK1 PCM1 SMG9 PPM1D PAM SETD2 ZFP36L2 MAP2K3 SRGAP1 CDK12 GPSM2 PRKRA CDC73 TACC1 KRT18 BRAF SETD5 FOXP1 E2F2 RAD23B
EFL1 YLPM1 SRPK1 SDC4 SOS2 MRPL21 FOXM1 ENSG00000257065 CTDNEP1 ZNF367 ADSL KCTD12 CCN2 NFE2L2 TMOD3 SEC16A TMEM131 HINFP MSL2 SORT1 GTF2A1 MMS22L CYBRD1 OSTC EBF3
MARCHF7 APBB3 EEA1 TBC1D23 SMC3 KLF3 SMARCA4 CHD1 CDC42 UBAP2 CRIM1

Targets supported by HITS-CLIP, PAR-CLIP (121):
- ABL2 (ABL proto-oncogene 2, non-receptor tyrosine kinase)
- AGO2 (argonaute RISC catalytic component 2)
- ANKRD17 (ankyrin repeat domain 17)
- ANKRD50 (ankyrin repeat domain 50)
- ANXA7 (annexin A7)
- AP1G1 (adaptor related protein complex 1 subunit gamma 1)
- APP (amyloid beta precursor protein)
- APPL1 (adaptor protein, phosphotyrosine interacting with PH domain and leucine zipper 1)
- ARHGAP1 (Rho GTPase activating protein 1)
- ARPC2 (actin related protein 2/3 complex subunit 2)
- ASH1L (ASH1 like histone lysine methyltransferase)
- ATF2 (activating transcription factor 2)
- ATP7A (ATPase copper transporting alpha)
- ATR (ATR checkpoint kinase)
- ATXN1 (ataxin 1)
- BAG6 (BAG cochaperone 6)
- BBX (BBX high mobility group box domain containing)
- BIRC6 (baculoviral IAP repeat containing 6)
- BPNT1 (3'(2'), 5'-bisphosphate nucleotidase 1)
- BRD2 (bromodomain containing 2)
- CANX (calnexin)
- CCAR1 (cell division cycle and apoptosis regulator 1)
- CCNJ (cyclin J)
- CDK8 (cyclin dependent kinase 8)
- CELF1 (CUGBP Elav-like family member 1)
- CLCN3 (Cl-/H+ antiporter 3)
- CLTC (clathrin heavy chain)
- CPD (carboxypeptidase D)
- CPEB2 (cytoplasmic polyadenylation element binding protein 2)
- CREB1 (cAMP responsive element binding protein 1)
- CSDE1 (cold shock domain containing E1)
- CSNK1A1 (casein kinase 1 alpha 1)
- CTDSPL2 (CTD small phosphatase like 2)
- DCAF12 (DDB1 and CUL4 associated factor 12)
- DDX6 (DEAD-box helicase 6)
- DHX9 (DExH-box helicase 9)
- DXO (decapping exoribonuclease)
- E2F7 (E2F transcription factor 7)
- FAM135A (family with sequence similarity 135 member A)
- FNDC3B (fibronectin type III domain containing 3B)
- FRS2 (fibroblast growth factor receptor substrate 2)
- FZD6 (frizzled class receptor 6)
- GNAI3 (G protein subunit alpha i3)
- GRHL1 (grainyhead like transcription factor 1)
- GSPT1 (G1 to S phase transition 1)
- HEATR1 (HEAT repeat containing 1)
- HECTD1 (HECT domain E3 ubiquitin protein ligase 1)
- HIVEP2 (HIVEP zinc finger 2)
- HNRNPA2B1 (heterogeneous nuclear ribonucleoprotein A2/B1)
- HNRNPD (heterogeneous nuclear ribonucleoprotein D)
- HUWE1 (HECT, UBA and WWE domain containing E3 ubiquitin protein ligase 1)
- INO80D (INO80 complex subunit D)
- IPO7 (importin 7)
- KMT2A (lysine methyltransferase 2A)
- LMNB2 (lamin B2)
- LRRC59 (leucine rich repeat containing 59)
- MED14 (mediator complex subunit 14)
- MGA (MAX dimerization protein MGA)
- MLLT6 (MLLT6, PHD finger containing)
- MT-CO1 (mitochondrially encoded cytochrome c oxidase I)
- MYB (MYB proto-oncogene, transcription factor)
- NACC1 (nucleus accumbens associated 1)
- NAPEPLD (N-acyl phosphatidylethanolamine phospholipase D)
- NR6A1 (nuclear receptor subfamily 6 group A member 1)
- NRAS (NRAS proto-oncogene, GTPase)
- NRM (nurim)
- NUP160 (nucleoporin 160)
- PABPC1 (poly(A) binding protein cytoplasmic 1)
- PAFAH1B1 (platelet activating factor acetylhydrolase 1b regulatory subunit 1)
- PHF8 (PHD finger protein 8)
- POLR2B (RNA polymerase II subunit B)
- PPME1 (protein phosphatase methylesterase 1)
- PPP1R12A (protein phosphatase 1 regulatory subunit 12A)
- PRDX1 (peroxiredoxin 1)
- PRDX3 (peroxiredoxin 3)
- PRKDC (protein kinase, DNA-activated, catalytic subunit)
- PRR14L (proline rich 14 like)
- PSMD6 (proteasome 26S subunit, non-ATPase 6)
- PTPN1 (protein tyrosine phosphatase non-receptor type 1)
- PUM2 (pumilio RNA binding family member 2)
- PURB (purine rich element binding protein B)
- RANGAP1 (Ran GTPase activating protein 1)
- RC3H2 (ring finger and CCCH-type domains 2)
- RHOA (ras homolog family member A)
- RNF213 (ring finger protein 213)
- RYBP (RING1 and YY1 binding protein)
- SF3B3 (splicing factor 3b subunit 3)
- SLBP (stem-loop histone mRNA binding protein)
- SLC25A3 (solute carrier family 25 member 3)
- SLC39A1 (solute carrier family 39 member 1)
- SLC5A3 (solute carrier family 5 member 3)
- SLC7A6 (solute carrier family 7 member 6)
- SP1 (Sp1 transcription factor)
- SPARC (secreted protein acidic and cysteine rich)
- SPTLC1 (serine palmitoyltransferase long chain base subunit 1)
- SRRM2 (serine/arginine repetitive matrix 2)
- TCF20 (transcription factor 20)
- THBS1 (thrombospondin 1)
- TMCC1 (transmembrane and coiled-coil domain family 1)
- TMEM33 (transmembrane protein 33)
- TMPO (thymopoietin)
- TRAM2 (translocation associated membrane protein 2)
- TRIO (trio Rho guanine nucleotide exchange factor)
- TRIP12 (thyroid hormone receptor interactor 12)
- TRPM7 (transient receptor potential cation channel subfamily M member 7)
- TRPS1 (transcriptional repressor GATA binding 1)
- TSPYL1 (TSPY like 1)
- TTLL11 (tubulin tyrosine ligase like 11)
- U2SURP (U2 snRNP associated SURP domain containing)
- UBE2Z (ubiquitin conjugating enzyme E2 Z)
- UBR5 (ubiquitin protein ligase E3 component n-recognin 5)
- USP47 (ubiquitin specific peptidase 47)
- WTAP (WT1 associated protein)
- YTHDF2 (YTH N6-methyladenosine RNA binding protein F2)
- YWHAG (tyrosine 3-monooxygenase/tryptophan 5-monooxygenase activation protein gamma)
- ZBTB18 (zinc finger and BTB domain containing 18)
- ZBTB34 (zinc finger and BTB domain containing 34)
- ZC3H12C (zinc finger CCCH-type containing 12C)
- ZFHX3 (zinc finger homeobox 3)
- ZNF652 (zinc finger protein 652)
- ZNF804A (zinc finger protein 804A)

Targets supported by PAR-CLIP (441):
EYA3 ZNF727 SPIN4 PDK3 CENPQ NCKAP1L SLK POLH BTF3 PSMB8 PNKD RELL1 ZNF706 MTERF1 RNF10 MRTFB GGA3 KLHL42 YWHAQ OAS2 VASH2 CCPG1 EIF5A TXNDC12 EXOSC10
LY75 SLC4A8 CELF2 EFR3A TNF RAB2A CFAP418 UBE2W ZNF664 E2F3 ISG20L2 BICRAL MECP2 SLC35H1 CARMIL1 CHST11 VAMP3 GTPBP1 POLR2K ANKRD40 OAZ1 ENSG00000263020 UTP15 MSANTD7 MSMO1
MEF2D TMEM268 PRSS8 SLC71A2 RASEF ZNF217 CSNK2A1 COQ3 MOB3C GLS FAM222B SHFL TPD52 PUS10 ZFTA EEIG1 ZNF583 EPN1 TFB1M ZNF737 RC3H1 RAP2A MDM2 SORL1 CCDC71L
ATP9A RAN POU2AF1 VEZT PKM MAP2K4 MIGA1 TRAF6 ARHGDIB MSL1 KDM2A FRMD5 PABPC3 NLRP4 GTF3C4 TMEM68 DGCR2 PARP14 PALS1 STX16 DYRK1A CPNE8 TGDS PIKFYVE BNIP3
RBSN NF1 MGAT5 BLCAP CUX1 ZNF107 RIOK3 HMGCR MMADHC ARID4A FAM217B ARPP19 SGK3 CBLB ZNF267 HELB H4C3 TBC1D31 TMEM167A CTDSP2 ZBTB20 SF1 NUP58 CBFB CPEB3
FZD3 GPR137B DOK3 KLF6 CNTN5 TCFL5 PLAGL2 THOC7 SNX13 ZNF689 KANSL1 CCNG1 MTA2 PPP3R1 IRF4 NARS1 NBN TCF4 IPCEF1 PAPOLA SLC35A3 TP53INP1 FEM1B ISCU RNASEH1
ZER1 SSPOP SNX11 STT3B SLC7A5 CNIH1 FNTA BTBD7 PLA2R1 IL17RD UQCRC2 HIC2 BAZ2A TNPO1 ABHD12 CNST ZBTB47 GPBP1L1 DIP2B KPNA6 DGKH PLA1A PTEN ZNF121 USP14
CRK ZNF317 NOP9 HSDL1 IGSF11 SND1 NUCKS1 PCNX4 TRRAP CDC42SE2 SOS1 CCND2 GREM2 STAG2 CLN6 CCDC117 NTRK3 ZNF160 BTG1 DVL3 HSBP1 TBC1D12 XRCC6 CAMK2G GSE1
MAML1 ERN1 BUB1B TRUB1 CSNK1D AVL9 RPS6 TPGS2 PIWIL1 CSTB TRIM25 KL ANP32E LRP6 AASDHPPT JKAMP HNRNPDL DDX24 NUP35 IST1 CDC16 SNX30 QSER1 TOR1AIP2 PPP2CA
HIRA G3BP2 PDLIM5 ATOSA SPRY1 NDUFA6 TRAPPC14 AK9 ARID3A RYK TENT4B IFI30 MBD2 CDKN1A BRD4 MCL1 CLN8 PTBP1 UQCR10 CSE1L RRP12 LIN28A SNRPB VCAN BET1L
SS18 MACIR ILRUN HAUS2 DUSP1 TM9SF4 CAMK1D RNF152 SAMSN1 MTERF2 H3-3B SLC35F5 ATF7IP YY1 DOCK10 PKN2 RREB1 SCLY RBM39 GJA1 RORB SLC25A36 VTA1 UBN2 RFX7
SYNJ2 MAP4 SNTB2 AFTPH MSI2 ZNF322 ZNF730 TRAM1 TASOR2 ZBED5 NANP ZMYND8 CPLX3 CHD9 FOXJ3 ZNF678 PAN3 RPL15 MAP1B SLC25A24 CACYBP TET3 ITSN2 ZNF626 MRPS27
RHOB TIGAR HNRNPU CACNG2 SAMD8 DEPDC1 EPHA1 MT-CO2 ACACB MFHAS1 FBXW7 SKI NEK6 SEC24C CDKN1B GNA12 CDC50A CPEB4 TBC1D13 CAND1 DPY19L1 GDI2 PRPF8 VEGFA TNIK
USP31 ZNF670 VPS36 PEF1 ABCF1 RAB14 IP6K1 PAK2 ARMCX2 SELENOI TBL1XR1 PHF10 TXNDC17 PPP2R5C DDX3X WASF2 ADAMTS10 ERI1 CCDC59 TGS1 NFKB1 UBL7 PTPN7 SLC15A4 PRDX6
TJAP1 ZBED6 PCDHA9 TRIM22 ASTE1 CCNL1 SLC2A12 CDC42SE1 NOL8 NCAPD2 DARS1 VCL CMPK1 MARF1 NAGPA TMEM154 RORA RBM28 TRMT44 LANCL2 FBXO28 RASSF8 EIF1 AKIP1 LHFPL2
MAP2K1 RAB11A STK17A UBE3B GBF1 CDV3 MRPL19 FASTKD5 DHX35 KLHL24 SIK1 HEMK2 HAPSTR1 SLC35E3 PPM1B YTHDC1 PLAG1 ATP5F1B LMO4 PRKACA FNIP2 GOLPH3L EMC1 POLI PPP2CB
PPP4R2 MRPL30 RNF11 CGGBP1 HFE SLC25A44 PEX26 TAOK1 AIMP1 MT-ND6 SEC24A ZFP36L1 SNX3 TNRC6A SEPSECS PATZ1 RPL4 MFSD8 FAM168A ANXA11 SRCAP PCGF5 HNRNPA0 GFM2 ATP13A3
RNF181 ATXN7-1 TNFRSF13C PCYT1A MAP3K13 BCL2 EXOC1 NUP54 PALLD ZNF280C ZNF3 TMOD2 MEN1 ZNF525 CENPE ANAPC16
